Relations of Homo sapiens TBX22 in curated interaction databases, through Pathway Commons

TBX22 interacts with APP (BioGRID) [PMID 21244100, 21832049]; ATXN1 (IntAct) [PMID 32814053]; ATXN3 (IntAct) [PMID 32814053]; GOPC (IntAct/BioGRID) [PMID 28514442, 33961781]; HOXC8 (IntAct/BioGRID) [PMID 32296183]; HSP90AA1 (BioGRID) [PMID 22939624]; HSP90AB1 (IntAct) [PMID 22939624]; HTT (IntAct) [PMID 32814053]; IFNA21 (IntAct) [PMID 33179750]; IL37 (IntAct) [PMID 33179750]; PITX1 (IntAct/BioGRID) [PMID 32296183]; PITX2 (IntAct) [PMID 32296183]; PROP1 (IntAct/BioGRID) [PMID 32296183]; STIP1 (IntAct) [PMID 25036637]; TARDBP (IntAct) [PMID 32814053]; TLX3 (IntAct/BioGRID) [PMID 32296183]; VENTX (IntAct/BioGRID) [PMID 25416956, 32296183]; XCL1 (IntAct) [PMID 33179750]; YOD1 (IntAct) [PMID 32296183].